Gene set: PRB3
Species: Homo sapiens
Database: Harmonizome dataset Pathway Commons Protein-Protein Interactions
Description: proline-rich protein BstNI subfamily 3. The protein encoded by this gene is a proline-rich salivary protein. It is a major constituent of parotid saliva. This protein is proposed to act as a bacterial receptor. This gene and five other genes that also encode salivary proline-rich proteins (PRPs), as well as a gene encoding a lacrimal gland PRP, form a PRP gene cluster in the chromosomal 12p13 region. [provided by RefSeq, Jul 2008] (NCBI Entrez Gene Database, 5544)
Link: http://www.ncbi.nlm.nih.gov/gene/5544
Set type: interacting protein
Association: protein-protein associations from low-throughput or high-throughput protein-protein interaction data
Measurement: association by data aggregation

Genes (1):
ALB
